DGIdb Drug Targets 2026
Organism: Homo sapiens
Source: Harmonizome
Sets of proteins targeted by drugs by data aggregation

EDNRA, EDNRB (SITAXENTAN)
NMUR1, NMUR2 (NEUROMEDIN U-8)
JAK1, TYK2, JAK3, JAK2 (UPADACITINIB HEMIHYDRATE)
RXFP2 (INSL3 B CHAIN DIMER ANALOGUE 8)
CRBN (NVP-DKY709)
CARM1 (SGC2085)
IMPDH2, IMPDH1 (MYCOPHENOLATE MOFETIL HYDROCHLORIDE)
MVD (6-FLUOROMEVALONATE 5-DIPHOSPHATE)
NMUR2 (COMPOUND NRA 4 [PMID: 25262941])
F2RL1 (SLIGRL-NH2)
PGR (NOMEGESTROL)
GRIA4, GRIA3, GRIA1, GRIA2 (MK-8777)
CHRM1 (BIPERIDEN HYDROCHLORIDE)
NOD2, TLR9 (MICROPARTICLE MDP/BACTERIAL DNA-CONTAINING MIS416)
VIPR2 ([125I]BAY 55-9837)
MAP3K7, IKBKE, TBK1, MARK3 (COMPOUND 17D [PMID: 23099093])
PIK3CD, PIK3CB, PIK3CA (PIK-108)
GPR84 (PSB-16434)
LHCGR ([125I]CHORIONIC GONADOTROPIN (HUMAN))
CA9, CA4, CA2, CA1 (COMPOUND 5B [PMID: 31287314])
HRH1 (EMEDASTINE)
GGPS1 (BPH-742)
NR1H2, NR1H3 (DESMOSTEROL; A cholestanoid that is cholesta-5,24-diene substituted by a beta-hydroxy group at position 3. It is an intermediate metabolite obtained during the synthesis of cholesterol. (Chemical Entities of Biological Interest Ontology, CHEBI_17737))
PGR (TELAPRISTONE)
KLRK1 (AUTOLOGOUS NKG2D CAR-CD3ZETA-DAP10-EXPRESSING T-LYMPHOCYTES CYAD-01)
HLA-C, KRAS (THERAPEUTIC TUMOR INFILTRATING LYMPHOCYTES)
GPR119 (COMPOUND 3J [PMID: 21444206])
CACNA1E (SNX482)
IL1R1 (MEDI-8968)
CYP3A4 (ORSELLINIC ACID)
